Organism: Homo sapiens
Source: Harmonizome dataset Pathway Commons Protein-Protein Interactions
Set type: interacting protein
Association: protein-protein associations from low-throughput or high-throughput protein-protein interaction data
Measurement: association by data aggregation

Genes (1):
- SOD2 (superoxide dismutase 2)

Gene list: CST1
cystatin SN. The cystatin superfamily encompasses proteins that contain multiple cystatin-like sequences. Some of the members are active cysteine protease inhibitors, while others have lost or perhaps never acquired this inhibitory activity. There are three inhibitory families in the superfamily, including the type 1 cystatins (stefins), type 2 cystatins and the kininogens. The type 2 cystatin proteins are a class of cysteine proteinase inhibitors found in a variety of human fluids and secretions, where they appear to provide protective functions. The cystatin locus on chromosome 20 contains the majority of the type 2 cystatin genes and pseudogenes. This gene is located in the cystatin locus and encodes a cysteine proteinase inhibitor found in saliva, tears, urine, and seminal fluid. [provided by RefSeq, Jul 2008] (NCBI Entrez Gene Database, 1469)
Link: http://www.ncbi.nlm.nih.gov/gene/1469
